# organic cyclic compound metabolic process (part 1 of 2)

Organism: Homo sapiens
Source: Harmonizome dataset GO Biological Process Annotations 2015
Set type: biological process

The chemical reactions and pathways involving organic cyclic compound. (Gene Ontology, GO_1901360)

Genes (4445):
NPPC, CWC15, ATP5MC3, FUS, ISG20L2, EHMT2, POU2AF1, DBP, FEZF1, CRY2, BRCC3, ZNF226, DTX1, DALRD3, ASTE1, ALKBH4, ZFP69B, ZNF233, COMMD2, CYB5R1, CASP8AP2, PHAX, HOXD4, NSF, ACOX2,
ZNF7, ZNF83, CRMP1, PLD6, ZNF737, MAGOH, ARID3A, HOXA9, ZNF182, HPX, TNFAIP1, TADA2A, SNRPC, TTF2, MLH3, IKBKG, AICDA, NUP93, DLG1, CHD3, HDAC11, ARHGAP22, ZNF548, ABL1, ZNF530,
ADA, HCFC1, UBL5, UPRT, FOSL1, AFF3, ZNF821, DAPK3, ZNF317, PDE4A, ZNF577, ZNF221, RBM38, RPF1, MIDEAS, ZNF277, SOX30, CDCA7, ATAD2, RPL13A, DICER1, ZRSR2, METTL15, RPL26L1, MCM3AP,
MBD3L1, ENDOU, EWSR1, ZNF551, ATP5F1A, TFEC, METTL3, UPF3B, EARS2, ZBTB4, DUXA, HPD, ZNF501, UPB1, LHX4, MNAT1, RPL19, ZKSCAN8, RCOR3, GLRX2, ZNF511, CTBP2, FAM170A, PRIMPOL, MTA1,
ZNF451, COMMD8, TRIM29, SPZ1, NT5C3B, EGLN1, NCAPD2, PRDM15, QDPR, SCYL1, SLC46A1, IKZF5, CYP39A1, MAGOHB, PATL1, ZNF606, EXO5, ZNF765, DMAP1, PAX5, HIPK3, MED21, RFX5, ABCG2, POLG,
HTR2B, ATP1B4, TREX1, NR0B1, MGAT1, BHLHA15, PLTP, KLF1, EEF1D, PNP, DPF2, B4GALNT2, APOA5, CYB5R2, AK5, AAAS, HEXIM1, ZBTB37, SLC17A1, CDKAL1, SERTAD1, TRIM28, NIF3L1, ATF3, TRIP4,
TPMT, EXOSC10, H2AC25, CSTF2T, CITED2, OSGEP, PER3, PRDM13, MAFF, ARID4A, TNP1, ALKBH8, KHDRBS1, TXN, DSCC1, TRMT1, PTMS, GTF3A, HMX2, RPS10, KDM7A, POLR2G, MRTFB, AMACR, POLR2I,
ZNF721, MSGN1, FLNA, DNTTIP1, AADAT, EPRS1, SEPSECS, ZFP3, ZNF552, ZNF318, C1D, DMRTB1, ORC3, RPL21, ZBTB39, ZNF534, GIN1, ADRA1D, TXLNG, RARG, SON, DNMT3L, E4F1, XRCC3, AFF2,
WDR5, AFP, PHF2, SIN3B, PDE7A, EGR2, IMPDH2, JUNB, SRSF7, ZSCAN10, MYCBP, PARP4, GATC, POU3F1, HEY2, TBX22, ADAT3, MED19, ERCC4, MED6, FOXP1, BRMS1L, TICRR, DLG3, STAT5A,
AKR1C1, MMUT, HSF2BP, RB1, SIRT1, ZNF19, YAF2, GMEB1, WDR4, STS, SRSF2, RNASE3, TCEAL8, ZNF121, ATP5PB, GGPS1, TAT, TRMT11, CAVIN4, ZNF462, MTOR, PTH, AKR1B10, ZNF362, ZFHX2,
ARID1A, ZNF79, BCL6, ZNF597, CREB3L3, LMX1B, SAP25, ZNF341, SETX, MSL3, SPRTN, ASXL2, VDR, ZNF503, DNAJC2, SLC16A9, RPL10A, DROSHA, UCN2, KCNAB2, NFE2L2, NME8, BCL11A, GLI2, HGD,
TP53RK, TCP10L, MBD3L4, ZNF527, DAO, PSME4, PPIL3, CSTF1, POP1, RAD18, FIGNL1, HSD17B11, TOP1, POU1F1, LIN52, BRCA1, KLF16, POP4, RPL23A, PHOX2B, JAZF1, HMX1, NEUROG2, BMPR2, ZNF655,
RPS27A, SLC19A1, KMT5B, ELP5, VPS36, HOXA5, EBP, SLX4, PPIE, MACC1, ZNF483, ZNF560, KDM5A, FIGLA, GMPR, ASF1B, NPR1, LBH, MSH5, PHF11, ZNF34, HOXD1, NCOA7, KMT2B, NR2E1,
ZNF641, IDO1, UBR5, NIFK, PAX4, HMGB2, ZNF300, RORA, SULT2A1, ZNF562, PNRC1, POLA1, RPL14, PYM1, ZFP28, TBX6, ZNF558, SNRPG, AEBP2, SMARCB1, MUM1, KDM4B, ZNF443, MEIOB, WARS1,
NT5C2, NCOR1, PRM2, NFYC, CYP19A1, DMRT3, ZHX3, ETV6, ZNF280C, ELOF1, SMAD7, DRG1, MED30, SURF1, AHCYL1, PUS7L, DIO3, DEK, MAPK11, RP9, FOXD4L4, SP3, ZHX2, PDE5A, HPRT1,
RGS12, ZNF514, UAP1, PARP3, ZNF324, ADAD2, ZNF160, ELOC, CHD1, GSR, PAX9, TLE5, BCL11B, NCOA1, ZNF561, HNRNPA2B1, MED17, IDH1, MMACHC, MAPK12, ZNF180, PARP9, ZNF638, UXS1, SGF29,
SRSF9, UTP20, PRKCB, PRDM6, RPS27, TTN, ZNF263, KPNA2, AEBP1, ZNF2, WDR83, DDC, RPL41, POU2F1, ZNF418, HIC2, UGT1A1, SLC25A25, RPAIN, ZNF329, SKI, GCH1, ZNF282, NPR2, ZNF208,
ATG7, ACOT8, SLC10A2, KLF9, MSC, FDXACB1, PCBP1, RIOX2, TRIB3, ITGB3BP, STAT1, CARS1, NFIA, PCLAF, PDE11A, EXOSC6, WDR46, CSRNP1, GTF2A1L, BCORL1, RSF1, ZSCAN22, ABCG1, FOXI3, CSNK2A2,
MEIS1, AK9, RPUSD3, ADCY1, CYP4B1, SMARCD3, INTS10, SLC5A6, NCAPH2, PRPF40B, NELFE, ADCY7, FZR1, UTP4, CIITA, ELF1, PRKN, KMT2A, DDX11, IVNS1ABP, DMC1, MSH6, ZFP2, SOX4, VEZF1,
TRH, MAGI3, CAT, MEOX2, DMRTC2, HOXB13, PROX1, CRCP, CEP164, RBL2, RNLS, ELF4, CHD1L, PAXX, NR0B2, ZNF268, ZNF189, KDM5B, MED10, ZIM3, BUD13, CYB5R3, RPS15, RPLP0, OLIG1,
TRERF1, SMARCC1, IRF6, MUTYH, BRWD1, INSM2, ZNF770, LPIN1, FUT8, ZNF587, NHLH1, DRGX, HNRNPUL1, SYF2, SAMD4B, MTERF1, FAH, GTF3C2, NR2F2, PARPBP, ACIN1, ZNF350, ZNF761, ZFP1, SNRPN,
ZNF570, MED18, NR1H2, NR6A1, MOCS3, SRSF1, TOP2A, CTDP1, ATF7IP, TRMT61B, SAP30, ZNF184, POLR1B, TFAP2A, ATRX, TCERG1, PINX1, ESRRB, ZNF491, CELF3, APOA2, ABRA, DNPH1, PDPK1, ZNF579,
THRA, NCBP2, SARNP, EBF1, HINFP, NFYB, H6PD, BBX, BRF1, EBF2, PCCB, RUNX1T1, TLE3, AHCY, ZNF764, HMOX1, ZNF114, BTF3, TCEANC2, ZNF304, MAML1, TAF6, PDE6B, RNASEL, ZNF510,
GTF2H3, MME, ZNF658, MTHFD2L, CDK13, ATF6B, AARS2, NT5C3A, APIP, ZNF280A, POLD4, RPL38, NR4A3, ZBTB34, TET3, ZMAT5, TEAD1, ZNF333, THOC3, FGL1, MED24, COMMD4, KPNA1, HOXB6, DHRS4,
HOGA1, RNASE8, CITED1, COX10, MSMO1, SLC25A32, SMC1A, HSD3B2, CDK7, SF3A3, SUPT16H, ZNF292, CARMIL1, EPC2, AK6, PBX4, MDFIC, SLC6A3, TFAP2D, ACP3, DNASE1L3, BAZ1A, NSUN2, PPM1A, UGGT2,
BAZ2B, SOX9, TAF9, NKX6-3, IRF5, DNASE1L2, SOX8, SF3B6, SLC28A1, FRG1, BHLHE23, TRMT13, GTF3C4, PHF19, HSPA8, FOXI2, NOTCH2, SSRP1, HESX1, RPS6, PNKP, BPNT1, MXD4, CNOT4, TGDS,
TRMT2B, CACTIN, SULT1C2, THTPA, ZNF610, ZNF227, RPL36, CECR2, TNIP2, UQCRC1, TFAM, NAP1L1, TRIP13, UTP11, ZNF311, ELOA, HABP4, RBM20, KLF2, ZFP36, RPP25, ZNF407, TCF3, NR2F1, NCOA2,
HEMK1, SMYD1, HUWE1, VSX2, DHODH, RPL22, NAB1, LARP6, FAAP24, ATM, HOXC13, EZH1, AEN, TSEN15, ZNF215, YY1, ZNF479, HSD3B1, SRSF10, MCM4, LRP1, DHFR, CARM1, CDK9, GATB,
MPP2, KDM4D, POT1, KAT6B, CYP2C19, ZNF529, ZNF607, USP9X, ATP5F1D, METTL1, LRIF1, ZNF578, CDK2AP1, ZNF667, FOXL1, CDX4, TMF1, HMGCS2, KHDRBS3, RFC1, TMEM18, SRY, CHD6, MEPCE, PAN3,
ID1, ZBTB16, MDH2, ICE2, PHF21A, ME1, TRIM24, TCF7, DFFB, INIP, ZSCAN1, CARD11, PPIH, ZNF732, TH, PPIG, NELFB, SYMPK, LDHB, NSMCE4A, HNF1A, ZEB2, FANCF, COPRS, RPP38,
ELL2, PTCD2, MRPL12, DPYSL3, RBMS1, ILF2, RRM1, LHX6, TENT2, NR5A1, ZNF239, IYD, SEM1, MOCS1, ZNF273, RPL27A, PPARGC1B, FOXC1, NSD2, CCDC59, RFX1, BZW1, USP1, SETSIP, PMVK,
PML, MCM3, UTP3, H1-7, NFIB, PRDM14, ADRM1, YY1AP1, ZNF468, ELP2, CEBPA, PANK2, HDGFL2, HNRNPH3, MED7, SAP130, DDX46, KLF11, MRM1, NASP, MBD1, ELP4, MLLT3, VARS2, UROS,
ZMYND11, RNGTT, ZNF616, NPM1, RPS17, SOX7, SAP30BP, PKLR, SCML4, FLI1, TBXT, ESX1, AQP1, EPAS1, UBA52, PRDM10, POLR2L, SRF, TTPA, DBR1, HIC1, CDK1, ZFY, PER1, RXRA,
ELK1, TDO2, NR1H4, ZNF33B, NKX6-1, AFF4, KLF12, SLC29A1, NEUROG3, CDC40, ZIC1, NPC2, ENTPD4, GTF2A2, ONECUT3, ZNF681, NCBP1, RNPC3, ENTPD2, ATIC, ZNF92, HIPK1, TBPL1, M1AP, KMT2D,
ZNF576, ZNF429, RCOR1, DHX36, DDX17, NOTCH1, ZNF711, PCBD1, XRCC2, NCAPH, USP10, AMD1, PPARD, ZBTB21, TLX2, SESN2, TAF1B, RPL3L, HNRNPK, CBX3, GUCY1B1, PMM2, ZNF493, MVD, TFAP2E,
REC8, CPQ, WWC1, OLIG3, PPIL1, AGO1, NUP210, APOE, QARS, CROT, EID3, EMSY, RBFOX1, GPD1, ADCY9, TDRD1, TSHZ3, ARL6IP4, FOXN3, PRODH, ALX3, ADCY8, RNASEK, AOC2, HIBADH,
VPS25, NOC4L, ACAA2, LRWD1, SLC19A2, OAS2, HOXA10, RNF2, CPOX, STRA13, SLC35B3, SP6, RIPPLY3, ZNF484, COMMD3, DLX5, ZNF567, PSMC5, TOX3, FOXO3, PTBP3, TBL1XR1, NSD1, TAL1, GLI3,
GTF2IRD2B, DPYD, SLC26A2, ZNF519, SUPV3L1, HSF4, DDX24, ABRAXAS1, TPI1, NUP35, ZNF646, ATXN1L, ZNF875, EGR3, JADE1, HOXB8, CDK12, NUP98, SOX14, URI1, AP5Z1, ZMIZ1, DPRX, AMN, ZNF142,
SLC30A9, GTF2E2, RAG1, APLP1, MMS19, CARS2, TTF1, ADCYAP1, NFAT5, ZNF232, SNCAIP, HNRNPM, RPL12, JARID2, SALL2, SLC35A3, ZBTB11, RUNX2, SIN3A, MRE11, APOL1, CTBP1, AGO2, SRRM2, NEIL3,
HSD11B1, FOXP2, MYO18A, ZNF433, HIVEP3, ZBTB38, CIPC, RRP9, ZNF800, SLIRP, ZNF716, CYP27B1, CWC22, POLM, SOAT1, APOBEC2, ZNF296, DCANP1, HORMAD1, PSIP1, SULT2B1, LARS1, ZBTB24, RAD54B, ALAS1,
ONECUT1, AP5S1, PANK3, STRA8, NPC1, DLG4, ZNF211, EME2, SCAP, MAFK, ADNP, HOXB9, RHOXF1, TERT, FAAP20, DCLRE1A, GEMIN7, SND1, RRP7A, SGPL1, YBX1, LRPPRC, ZNF24, MTPAP, ZNF500,
ZNF276, MTERF2, TENT4B, APOF, ARID3C, ZNF837, MYT1, RAD50, ZNF497, TBX3, CASK, INSM1, SRSF4, PCGF5, ERI3, TSEN2, IL33, ZNF223, ZNF469, FMO2, SNRPB, TCF19, GATA6, ZNF470, RRM2B,
ZNF93, RNF212, KLF3, MORF4L1, PIAS3, ARX, UCKL1, NME7, LEO1, LIN9, VOPP1, PRP4K, TSEN34, SCAND1, TCN1, TYMP, FOXD4L6, NUP43, FAM120B, RBL1, BAZ1B, NR1H3, ORC6, MNT, APLP2,
NOL3, NAPRT, TOX2, LMO2, SLC45A2, TBX4, EYA1, E2F7, SSX5, PYCR3, RP2, FDX2, OLIG2, POLR3H, MYCBP2, ORC2, TKTL1, PNPT1, CYP2E1, UTP14C, RPRD1B, TWIST2, NOL6, SLC25A13, HR,
SUPT5H, SP7, DCP1A, ADSS2, RNPS1, RPL37, MCM8, EDC4, SLC23A2, ENTPD5, NPC1L1, WDR55, CTNNBL1, TOP3B, ADCY6, DRAP1, ESRP1, MEI4, ZNF488, TKT, MYF5, ARHGAP35, TP53INP1, PPAT, ASF1A,
MTERF4, AHR, CASZ1, PDE3A, YBEY, DPAGT1, PLEKHA1, SPO11, RPL18A, ALDH1L1, ALKBH3, BCL3, ZNF662, FMO1, CCNL2, RAE1, DPM1, GCK, SNX17, ZNF626, ADSS1, RPL29, CINP, DCP2, FXN,
CYP2A13, GBX2, HOXC4, HIPK2, EDF1, ZFP62, CHAF1B, PICK1, ELK4, CREB5, RBM26, MPHOSPH10, ZNF235, KLF4, RPL35, FYRD1, VGLL2, LARS2, KAT6A, SF3B4, ZNF547, BHLHA9, SHMT1, ZKSCAN3, LSM6,
ZNF653, QTRT2, KLHL31, DBH, MARS1, MAFA, NT5C, JDP2, PRPF8, ZNF639, FARS2, HDAC10, ELF3, ZNF648, RAD51D, ZNF727, LCAT, ZNF320, CYP3A4, EGR4, ELF2, PCGF3, MAGEA1, RPS29, NKX3-1,
PDZD11, ZNF71, NUP42, TDRD12, ZNF593, SLC25A39, PIR, ALKBH5, AJUBA, ZNF205, WTIP, HOXC12, ESF1, PIWIL4, PTGS2, HUS1B, ARRB2, ANGPTL3, DPPA2, USP49, FOXC2, DAXX, PRTFDC1, PCGF2, TRUB2,
DUS2, RPL3, ATP5F1C, NEXMIF, SMAD9, ZNF335, CEBPD, VIPAS39, ALKBH2, ZBTB7B, RBBP4, RPS18, DNMT3B, TEX11, H2AB1, NADK, APOBR, TBX5, TNFSF4, IKZF3, SOX13, ARID2, ETV1, DMTF1, EXD1,
ELOA3DP, DFFA, DPF3, DCAKD, RUNX3, GFUS, BRD3, RBMY1E, ZNF439, PER2, HSD11B2, HIVEP2, FOXD1, WDR36, ZNF749, MIER2, SLC28A2, UCHL5, ACACB, MYNN, PIF1, CCN2, DDX41, FOSL2, MAFB,
TBX20, SKOR2, GOT2, CUX2, PRKAG2, PADI4, FOXF1, POLRMT, CYP46A1, LIPC, ZSCAN18, NCOR2, MED22, TFCP2, BRF2, AIMP1, CNOT2, MAPK14, SMG6, GEN1, RFXANK, TTLL5, CACNB4, HDLBP, IDO2,
WDHD1, PHF6, ARID4B, RLF, SULT1A2, TBX2, UNG, RLIM, DCLRE1C, ZNF671, DHX40, AKIRIN2, IRF8, AMPD2, ADARB2, NFE2L1, AGO3, PSTK, PITX2, NR3C2, SPATA24, SPDEF, NFKB1, MCM10, DPYSL5,
DIO2, DGCR8, ZNF792, FIP1L1, ZFHX4, VGLL3, CIC, IRF2BP2, UTP15, ING2, MAPK13, ZNF100, IFT57, ZNF696, ACAD8, FARSB, ZNF446, TSLIG1, DIS3L, ZNF580, MRI1, ZNF264, ZBTB40, ZXDC, INTS12,
TAF4, EIF4E, TBX10, SAP30L, PHF3, HDC, BDH2, LBR, ADORA2A, PRDM5, FOXO1, TTC5, TCEA1, SNCB, CNOT6, ZNF668, ACTR5, ZNF441, GTF3C3, POU3F2, ERG, NT5C1A, ZNF91, ZNF302, CCNE2,
BCHE, PHB1, BOP1, SLC10A1, ZNF513, ZNF780B, KCNIP3, ZBTB44, RPS16, FOXK2, GPBP1L1, MGMT, NABP2, GNE, HOXA1, HSD17B2, HNRNPA1, TREX2, HSF5, MAML3, KMT2C, KDM1A, UBE2L3, CSDE1, GTF2IRD2,
CRTC1, POLE3, PDE12, CYP2C9, RPS19, PRPF19, TCF12, TOP2B, ASH2L, UPP1, ZNF331, SMC3, TDG, XDH, ZNF57, NOX1, ZNF415, NR2F6, EZH2, SPR, NMI, HDAC5, CNOT9, MTPN, TAF12,
ZNF112, KYNU, HIVEP1, TRMT6, GTF3C5, ATP6V0A4, ECD, RAD54L, CH25H, PLAG1, SOX11, MRM2, ABCD4, EHF, ZNF16, IKZF4, ZSCAN26, ZRANB2, ARNT, ZZZ3, ZNF625, ZNF319, DCPS, ZNF460, PAX7,
MTO1, HNRNPR, SNRNP70, ASMT, ZNF574, CNOT7, GFI1B, RBBP8, LTF, HUS1, RPL37A, GTPBP3, MTF1, NUP37, ERCC8, LPIN2, ELP1, SUV39H2, RBM4B, ASCL1, LZTS1, TP53BP1, ZNF665, ZNF729, GMPPA,
DIS3L2, XRCC1, SPTA1, PCK2, FUBP1, ZFP14, SLC29A2, ZNF776, TSC22D1, RMI2, HNF4G, ORC4, GSK3B, KYAT3, EXOSC7, RPL23, RPAP2, GTF2H1, PGLS, ZSCAN5A, RFC3, NPAS4, EYA3, TAF8, ZBTB14,
OCA2, UQCRC2, MNDA, NSMCE3, CHD7, UGT2B15, BACH1, KAT8, NARS2, MED31, NMRK1, MOCS2, TFAP2C, ZNF44, HDAC1, ZNF782, ZNF275, RAD51C, ZNF217, HINT2, BHLHE41, POU4F2, ORC1, ZNF496, ATP5F1B,
GPBP1, ELOB, ATP8B1, ESRP2, ZNF605, MAX, SLC5A5, NOP14, ZFYVE26, TDRD9, KRABD2, ZNF366, TRMT5, CTR9, MLLT1, GFPT1, DVL1, SIM1, POLR2D, SNRPD3, CLOCK, BAD, ID3, EXO1, CDC14B,
DTD2, ZNF18, ATF7, FOXB1, WNT4, NFATC2, SETDB1, MNX1, RARS2, GINS4, POM121, TBX18, SMAD5, GATA3, RFC5, HACE1, ZNF688, TRIM33, ZMIZ2, MCMBP, KIF22, ZNF14, NPAS1, GUCY1A1, RPL5,
UBE2V2, THRSP, GEMIN6, ZNF700, DCTPP1, MSX1, SLC34A1, ZNF45, HSD17B6, RFK, SCAF1, RNASEH2B, SCARB1, UROD, APOBEC3H, PABPC4, NKX2-2, MBD3L3, WDR48, VAX1, AGGF1, LHX1, BLVRB, POLR1C, PREB,
DHRS2, FANCD2, NHLH2, ABCA1, ZNF442, NME4, RPS2, NRL, ZNF75D, GLIS2, USP22, PPP1R1B, ZXDB, HIF1A, ASCL3, CREBL2, CDK5RAP1, GUK1, CRX, PHTF1, ZNF846, ASCC2, POLR2E, COMMD5, MCM9,
ARGFX, PDE10A, ZNF134, RPA2, SAFB, ZNF432, DEDD2, DVL2, CAMTA1, FOXD4L1, NUDT7, HDAC6, BRCA2, NOL8, L3MBTL4, ELOA2, NAA15, SMG5, ADCY5, CEBPE, NAXD, TRNT1, UTP6, IBA57, SF3A2,
LRP2, ZNF395, ENTPD1, UBE2W, ZNF816, LBX2, CDCA7L, MT-ATP8, RFX3, FBXO6, ARGLU1, MYRF, RPS3A, SMAD4, ZBTB18, ERCC5, SPOCD1, POU3F4, APRT, TGFB1I1, ASH1L, E2F5, PRMT7, TLE2, H1-0,
TM7SF2, FOSB, SPIB, ACTL6A, CDT1, KLF15, EGR1, GTF2F2, SNRPD1, ADIRF, SNAPC4, TCEAL3, CCNT1, MSH4, FOXR2, TIPIN, ERH, SLCO1B1, KLF17, MAF1, ZBTB5, TCF21, FOXM1, PAH, PPP1R9B,
TADA3, ZNF90, HMGCS1, CLSPN, CTPS2, MED26, ARRB1, ZMYND15, FGF23, FANCB, ZNF343, ZNF274, BARHL1, ZC3H3, ZNF28, TRIM37, POLE, MEOX1, INTS3, DACH2, ZNF777, ATF4, ZNF582, AMPD3, PDGFRA,
NRIP1, PTF1A, ZNF813, FTSJ1, CCND1, RBPJ, MAK, UBE2D3, RPSA, ZNF699, FOS, HSD17B14, UPF2, PTOV1, NDN, CPSF1, ZNF414, POLR2H, ACMSD, PCTP, RAD23A, TNFRSF1A, NFKB2, TDP2, ABCE1,
ZSCAN9, GTF2IRD1, WT1, NOXRED1, CLASRP, RBMY1B, KANK1, SUPT4H1, TCEA3, ALDOB, ATP5ME, REL, KASH5, DCTD, ZNF257, CELA3A, TP53INP2, NUP160, CCNE1, DDB1, CCAR1, ZNF449, BSX, TARS3, CRTC3,
ARID5B, MED27, ZNF154, TAF1D, PPP2R2A, RNASE7, RAD21, NUDT21, ATP5MG, FLII, DPPA4, RIPPLY1, GSTZ1, CRY1, LIMD1, ZXDA, ZNF860, PAPOLB, AGXT2, MYEF2, UVSSA, DPYSL2, THOC5, DHX38, PUS7,
CYCS, TEFM, HTR2C, RPLP2, PPP2CA, FOXH1, MAEL, RBPMS, ZNF251, SLTM, ZNF710, PRPF18, COL4A2, POU6F2, NHEJ1, P4HB, NKAP, INO80, MAOA, PRPF3, UBE2NL, TAF10, PDGFB, NUP107, CBX7,
UGT2B17, POLE2, DHX33, RBBP5, FHIT, EID1, SNIP1, NOVA1, ZSCAN32, RFC2, NEUROD2, ISG20, ZNF556, TSR2, MGME1, DHX16, PCSK9, NRBP1, PSAT1, SOX5, RPP21, EXTL2, CEBPG, RXRB, LEP,
ZFP64, ZNF629, NMNAT1, BDP1, NSMCE1, ZNF132, ZNF784, SPIC, GLRX, MPP1, POU5F1B, SERPINE1, ZNF564, PRKAA2, CLNS1A, NME1, SRSF6, DIMT1, RPUSD1, BCAS3, JUN, SLC19A3, ATP5PO, COMMD6, TSC22D4,
ELAC2, RBM25, BMPR1A, ELOA3BP, ZSCAN21, ZNF594, HDAC4, PANK1, CREB3, SETD1A, GLIS3, TRIM22, HES7, POLR1A, BATF3, NRF1, CPEB1, IMPDH1, COMMD10, SORL1, FBL, ZNF81, SP100, ENPP3, RPA3,
HMG20A, PARS2, ZSCAN4, TCF4, TXNL4A, ENDOD1, SLC11A2, CYP2R1, ZBTB45, ZNF740, CIDEA, FOXJ3, ARID3B, SUB1, HOXC6, RBPJL, ZBED6, KAT5, ATOH1, NEUROD4, VARS1, PDE8A, ACOT7, RPL39, SRCAP,
RPS15A, GUCY1A2, EDC3, NEUROD1, ETV3, ZNF550, RPS20, PPP1R13L, ZNF467, STN1, ERG28, GUCY2C, SWSAP1, ZNF793, ZNF689, NUP188, HARS2, FANCE, CCNT2, NPM3, WASL, SF3B3, DGUOK, ZFP92, MEF2A,
AKR1C4, MAD2L2, ATG16L1, ATP5MC2, LGMN, MBTPS1, MBD2, DCP1B, EIF4A3, MBTPS2, CHEK1, EID2, ZNF850, ZNF654, AGTR2, BNC1, AMBP, CDCA5, NCAPD3, PMS1, ZNF286B, HELB, MIXL1, BLVRA, DIDO1,
ALB, POLR2C, FOXB2, ZNF76, CSRNP2, SLBP, HERC2, TERF1, NR5A2, GEMIN2, NACC2, GAR1, ZBTB25, RPL8, MXD3, SAP18, REST, SLU7, NFIX, PDE4D, CBX6, PDE3B, YY2, DPYS, BARX1,
HARBI1, ZNF280B, WBP4, HES1, GTF3C1, EPC1, RANBP2, ZNF35, HNRNPA3, TRPT1, SMARCA4, TEX12, FPGS, BHMT, DHCR7, DNASE1, INSIG2, USP28, RPL18, TFAP2B, NUP155, ZNF181, ZNF718, SP1, NMRK2,
ATP5F1E, KDM2B, TAF1A, ATXN2, ACAA1, DHRS9, RTEL1, IGF1, PAX6, TOPBP1, WDR12, NOP58, MT-CO1, SPTB, GART, FCF1, SDR42E1, LY6E, MAMSTR, KIN, PTGDR, MPI, DDI2, SPI1, TFDP2,
CLP1, FAAP100, ENDOV, TPK1, ZNF627, PPOX, PQBP1, ZNF557, DUX1, ATG5, ZBTB35, GSX2, HMGA2, DDX51, ESCO2, APOC3, HTATSF1, UPF3A, NACC1, ATP6V0A1, VRTN, ATP2B2, TAF6L, MEF2C, PHF5A,
PAICS, SFSWAP, CHMP1A, PKNOX1, SUCLA2, SLC25A33, ZNF773, CYB5R4, RBM10, ZNF473, NRBF2, COPS5, SNAPC3, MECP2, RAX2, PDE6A, AIMP2, ZNF705D, CFTR, ENTPD8, ZGLP1, MYC, ZNF141, HTR1A, ERF,
RBFA, UBP1, PABPC1L, YARS2, G6PC1, LIG1, NFIL3, DUOX2, EIF4A1, FOXN1, RPS8, ZFP30, POLR3K, RBM3, ZNF454, PPARA, GSTM3, ZNF790, NDUFS1, GHR, RNASE4, URAD, MTHFR, CYP11B1, ABCC3,
PITX3, NCOA4, ZGPAT, CYP1A1, SMARCA2, PTTG1, SLC50A1, LIF, GC, SP110, SNF8, DDX54, MAPDA, RBMY1A1, EEPD1, SLCO1A2, REC114, ACP5, KDM5C, GSTM4, AANAT, RFC4, FHL2, ALX1, RUNX1,
ZNF410, ADCY3, ELL, ACLY, ETV4, TEAD2, PARN, PCGF6, TRIT1, GFPT2, GNAS, TXNIP, NR1D1, SMARCC2, PLAGL2, NR1I2, HMX3, CYP2A6, GPHN, RNF14, TBX1, ALKBH1, SIX1, RFX8, OTP,
MCTS1, KDM1B, NEDD4L, INO80E, PDCD7, SP9, CYP27A1, PRPF6, ABLIM2, TP53, PAXIP1, ZFP82, ITGB1BP1, CDC5L, CSNK2A1, FEN1, EIF4A2, C1QBP, PDE2A, MOV10L1, TRUB1, IGFBP4, BARX2, TP73, RAD52,
CHTOP, REPIN1, SF3B2, SET, DNMT1, FUBP3, TGS1, ZNF672, INTS4, SRSF3, THAP1, CREBBP, ATP6V1A, DUT, FTSJ3, DNMT3A, EXOSC5, INO80D, ZNF644, BTD, MAF, ZC3H12B, FRYL, ETS2, CXXC1

Link: http://amigo.geneontology.org/amigo/term/GO:1901360
